protein targeting to vacuole
Saccharomyces cerevisiae S288C, Gene Ontology annotations

The process of directing proteins towards the vacuole, usually using signals contained within the protein.

Identifier: GO:0006623
Synonyms: protein vacuolar targeting; protein-vacuolar targeting; protein-vacuole targeting; vacuolar protein sorting
Parent terms: is a protein targeting; is a intracellular protein transport; is a vacuolar transport; is a protein localization to vacuole; is a establishment of protein localization to vacuole
Child terms with annotated genes: cytoplasm to vacuole targeting by the Cvt pathway (50); protein targeting to vacuolar membrane (5); protein targeting to vacuole involved in autophagy (4)
Aspect: biological process
Evidence codes: HMP high-throughput mutant phenotype; IBA biological aspect of ancestor; IDA direct assay; IEA electronic annotation; IGI genetic interaction; IMP mutant phenotype; IPI physical interaction

Genes annotated directly (61):
- VPS9 (guanine nucleotide exchange factor VPS9): involved in, IMP PMID:8628304
- YPP1 (Ypp1p): involved in, IDA PMID:17576801; IMP PMID:17576801
- VPS62 (Vps62p): involved in, HMP PMID:12134085
- VPS8 (CORVET complex membrane-binding subunit VPS8): involved in, IMP PMID:20173035; IEA
- YNR065C (uncharacterized protein): involved in, IBA
- MVB12 (ubiquitin-binding ESCRT-I subunit protein MVB12): involved in, IMP PMID:17135292; IMP PMID:17145965
- VPS71 (Vps71p): involved in, HMP PMID:12134085
- YPT52 (Rab family GTPase YPT52): involved in, IMP PMID:8163546
- VPS1 (dynamin-like GTPase VPS1): involved in, IMP PMID:8299420
- SPL2 (Spl2p): involved in, IMP PMID:21143198
- VPS52 (Vps52p): involved in, IDA PMID:30694181
- VPS51 (Vps51p): involved in, HMP PMID:12134085; IDA PMID:30694181
- VPS69 (Dubious open reading frame; unlikely to encode a functional protein, based on available experimental and comparative sequence data; not conserved in closely related Saccharomyces species; 85% of ORF overlaps the verified gene SRP54; deletion causes a vacuolar protein sorting defect): involved in, HMP PMID:12134085
- VPS16 (tethering complex subunit VPS16): involved in, IMP PMID:9362071
- VPS65 (Dubious open reading frame; unlikely to encode a functional protein, based on available experimental and comparative sequence data; not conserved in closely related Saccharomyces species; 75% of ORF overlaps the verified gene SFH1; deletion causes a vacuolar protein sorting defect and blocks anaerobic growth): involved in, HMP PMID:12134085
- VPS63 (Vps63p): involved in, HMP PMID:12134085
- VPS21 (Rab family GTPase VPS21): involved in, IMP PMID:8163546; IBA
- VPS28 (ESCRT-I subunit protein VPS28): involved in, IMP PMID:11511343
- VPS64 (Vps64p): involved in, HMP PMID:12134085
- BOR1 (Bor1p): involved in, IMP PMID:16565073
- YPT53 (Rab family GTPase YPT53): involved in, IMP PMID:8163546; IBA
- VTH1 (signal sequence-binding protein): involved in, IBA
- VPS70 (putative zinc metalloprotease): involved in, HMP PMID:12134085
- VTH2 (signal sequence-binding protein): involved in, IGI with PEP1 PMID:8636229; IBA
- APS3 (Aps3p): involved in, IMP PMID:17895371
- SNX4 (Snx4p): involved in, IMP PMID:12554655
- APL5 (Apl5p): involved in, IMP PMID:17895371; IBA
- LOA1 (lysophosphatidic acid acyltransferase LOA1): involved in, HMP PMID:12134085
- VPS13 (membrane morphogenesis protein VPS13): involved in, IMP PMID:8887651
- MON1 (guanine nucleotide exchange factor MON1): involved in, HMP PMID:12134085; IEA; IBA
- VPS25 (ESCRT-II subunit protein VPS25): involved in, IMP PMID:12194858
- SNF8 (ESCRT-II subunit protein SNF8): involved in, IMP PMID:12194858
- VPS53 (Vps53p): involved in, IDA PMID:30694181
- SRN2 (ESCRT-I subunit protein SRN2): involved in, IMP PMID:11511343; IBA
- VPS30 (beclin 1): involved in, IDA PMID:17259285
- APL6 (AP-3 complex subunit beta): involved in, IMP PMID:17895371
- VPS41 (Vps41p): involved in, IEA
- HSE1 (ESCRT-0 subunit protein HSE1): involved in, IMP PMID:12055639; IPI with VPS27 PMID:12055639
- VPS15 (ubiquitin-binding serine/threonine protein kinase VPS15): involved in, IMP PMID:7721937; IBA
- VPS61 (Dubious open reading frame; unlikely to encode a functional protein, based on available experimental and comparative sequence data; not conserved in closely related Saccharomyces species; 4% of ORF overlaps the verified gene RGP1; deletion causes a vacuolar protein sorting defect): involved in, HMP PMID:12134085
- ROY1 (Roy1p): involved in, IGI with VPS21 PMID:21389113
- BSD2 (Bsd2p): involved in, IMP PMID:14988731; IMP PMID:9988727
- MON2 (Mon2p): involved in, HMP PMID:12134085; IDA (has input APE1) PMID:16219684; IBA
- MVP1 (Mvp1p): involved in, IMP PMID:7862158; IBA
- VPS45 (Vps45p): involved in, IMP PMID:7628704
- VPS36 (ESCRT-II subunit protein VPS36): involved in, IMP PMID:12194858
- VMA3 (H(+)-transporting V0 sector ATPase subunit c): involved in, IMP PMID:2145283
- VPS73 (putative sugar transporter): involved in, HMP PMID:12134085
- DID2 (Did2p): involved in, IMP PMID:11029042
- VPS3 (CORVET complex subunit VPS3): involved in, IMP PMID:2202738
- VPS68 (Vps68p): involved in, HMP PMID:12134085
- PEP1 (type I sorting receptor): involved in, IMP PMID:8187177; IBA
- APM3 (Apm3p): involved in, IMP PMID:17895371
- CCZ1 (Ccz1p): involved in, IMP PMID:12364329
- STP22 (ubiquitin-binding ESCRT-I subunit protein STP22): involved in, IMP PMID:11511343
- VPS33 (tethering complex ATP-binding subunit VPS33): involved in, IMP PMID:3062374
- VID24 (glucose-induced degradation complex subunit VID24): involved in, IMP PMID:12730205; IMP PMID:9508768
- VPS54 (Vps54p): involved in, IDA PMID:30694181
- YNR066C (uncharacterized protein): involved in, IBA
- VPS27 (ESCRT-0 subunit protein VPS27): involved in, IMP PMID:12055639; IPI with HSE1 PMID:12055639; IBA
- ARL1 (Arf family GTPase ARL1): involved in, IMP (has input PRC1) PMID:12052896; IMP PMID:12210899

Complexes and other annotated entities (1):
- GARP tethering complex: involved in, IDA PMID:30694181

Further genes annotated to more specific terms (46):
APE1, ARP2, ATG1, ATG10, ATG11, ATG12, ATG13, ATG14, ATG16, ATG18, ATG2, ATG20, ATG21, ATG23, ATG27, ATG3, ATG34, ATG4, ATG41, ATG5, ATG7, ATG8, ATG9, BET3, COG1,
COG2, COG3, COG4, COG5, COG6, COG7, COG8, HFL1, MMS2, PEP12, PEP4, RAS2, TLG2, TRS130, TRS85, UBC13, VAC8, VAM7, YPT1, YPT6, YPT7
